Muscular Dystrophy_Muscle - Striated (Skeletal) (MMHCC)_GSE2507
Homo sapiens, Harmonizome dataset GEO Signatures of Differentially Expressed Genes for Diseases

Study: GSE2507
Link: http://www.ncbi.nlm.nih.gov/geo/query/acc.cgi?acc=GSE2507
Set type: disease perturbation
Association: gene-disease associations by differential expression of gene following disease perturbation
Measurement: gene expression by microarray

Increased expression (300):
CCDC90B, REXO2, OTUD7B, RNGTT, ATG5, ATP6V1B2, ACO2, ISCA2, ZNF598, CNOT1, HARS1, STAM, MRPL15, OSBPL1A, EZH2, CHMP3, AMFR, SNU13, USP48, SEL1L, NDEL1, RNF44, INPP5F, IRF5, HOXB2,
RDH11, S100A14, MRFAP1, UTP18, SUN1, FNTA, CHD8, FGF11, DMP1, SRSF9, PDCL3, RPL13A, SAMD4B, ESYT1, EML5, RPS24, SUMO3, UBA5, SURF4, CDC42SE1, GATM, ARPP19, MRPL50, IL27RA, CRAMP1,
SREBF1, TBK1, CACHD1, REG3G, TMED3, PPA1, TNPO3, EIF1B, SKIC2, COL9A2, SSR1, RECQL, BASP1, MSL1, C8orf33, MEF2D, TP63, PPP1R15A, RPTN, ODC1, LIAS, AKIRIN2, SPRY4, STX4, LYSMD2,
CCNF, TM2D1, LDLR, TMEM43, SCARB2, BTG1, RAD21, LUC7L, SIAH2, SPOP, ERO1B, CHMP5, ATP5F1A, COMMD9, SCAMP1, EPX, AHNAK, CLMB, THUMPD1, HSPA9, PRELID3B, VDR, AOPEP, RALBP1, CAT,
POLE4, NUDCD3, SDHC, ZNF821, ATP1B3, SMAD1, MRPL43, NIPSNAP2, ENTPD4, UBXN4, SNX2, GTF2H1, MAPKAPK5, SRGAP2, ZMYND11, CDK8, GTPBP2, KANSL2, PTPN2, GPX1, NSG2, BZW1, MYPOP, RNF141, DHRSX,
TTL, ATAD2B, CYC1, DPM2, SLC35A1, SARS2, DNM2, TMT1A, GANAB, LDHAL6A, RRP1B, PLOD3, STX18, GLCE, NDUFS2, SLU7, GPR12, NTSR1, KCNAB2, ECE1, TNRC6A, ZFP2, TRAF3, MTA2, SOAT2,
VKORC1, SURF1, RAE1, VPS37C, UPF3B, ADGRL1, APP, RABGGTB, SMARCD2, MDM2, SMARCB1, PPTC7, SLC25A36, GNAI1, RB1, GDI1, HMOX1, PEX14, UBR7, PABPN1, ALAD, ERCC2, SLC34A1, STAT3, PRSS8,
MAFK, MRPL17, CMPK1, IQGAP1, IKBKB, PDLIM4, HTR7, ITGAX, JMJD6, MAN1B1, NR1I3, MAGED2, SF3B2, C9orf72, ABCB9, H2AC21, HOXA1, MCM3AP, HLA-A, GRIN1, GGNBP2, WIZ, PML, MOGS, ITGA7,
SLC11A2, NRAS, SEC16A, UBE2V2, RPN1, PON2, GPAM, FAM8A1, DYNLL1, MEF2B, SKAP2, SNRPD1, PTGR1, BACH1, GLRX, RSU1, CRYL1, TMEM62, BTBD1, SERTAD1, GON4L, EPC1, CAPRIN2, PSMD12, ZDHHC7,
ZNF771, DNAJC10, BNIP2, GCNT1, SETD6, LRRFIP1, DHX15, COL11A2, DCK, TRAM1, MAT2A, DDR1, CAP1, BCL2L2, PACRGL, ANAPC4, MYOM2, ITIH5, CIAO2A, UBXN11, CLTA, ALPG, ACTN2, GPR27, EIF2S3,
ELL, CSNK2A1, PDIA4, PBX1, CTSV, DYRK1B, MFSD1, CHD4, DNAJC2, PTGFR, USP8, HAUS8, EVX1, GBE1, TAX1BP1, CLEC16A, ERH, PARD3, ATP1B1, QDPR, LRBA, STK25, RIC8A, MTCH1, RCC2,
PSAT1, FAHD1, SDHB, PLA2G10, IYD, CXorf38, PRNP, COX17, TRPC4AP, USP3, SDHD, SLC39A9, NFKB2, G6PC1, SERGEF, IFNA4, SMYD1, NFIB, RDX, CDK9, TSPO, TMED4, OC90, SPCS2, RPE

Decreased expression (300):
RBBP4, CRADD, ATP6V1D, MRPS25, AP2A2, STX12, KLHL9, MRPS7, TEX261, PTDSS1, KLHL7, PNKP, RAB33B, MRPL48, CCT5, NDE1, UFC1, C11orf58, KDM3B, PDCD2L, GCSH, RPS11, COPS4, MBTPS1, VTI1B,
SKP1, CSHL1, HGSNAT, HFE, AURKAIP1, ELOA, EXOSC5, THAP4, SWI5, CD59, NGDN, NDUFA6, HS2ST1, ABCF1, PCBP2, HERPUD1, PIAS1, RAB7A, NCBP1, MAIP1, NUDT19, SLC35D1, AKR1E2, SLC25A17, LANCL1,
MTMR10, RPL6, IL6ST, PIK3C3, CLTC, PEX11B, MICOS10, CLCN7, ATP6V0A2, MEMO1, ATP6V0D1, CYB5B, NME6, SORBS3, SPRYD4, FYRD1, NEURL4, NDUFB9, SMAP2, GRB2, USE1, REPS1, TP53, PCCB, CLCN4,
LRRC59, TTC27, ZBTB22, COPS6, SMAD2, RAB35, SFXN2, NEDD1, GLUL, YBX1, SELENOH, HAGH, IMMP1L, ATG4B, CCT2, RABAC1, BTRC, IARS2, MRPL44, RPL7A, CRNKL1, SNRPD2, RMND1, SH3PXD2A, BRAP,
COLGALT1, CRAT, TPRG1L, FXN, UBE2T, CCNJ, SEMA6D, GTF2I, PHC1, SEC13, NFU1, FAM114A2, YY1, PSTK, VPS53, RPP14, LSM14B, TRMT1, ABCD3, FKBP9, DNAJC15, IL15, CXXC5, TSPAN7, RANGRF,
EDF1, NF2, TESK1, NUP62, ADGRA3, POLR2J, NR1H3, UROS, ATRAID, TFB2M, CDK11A, CBR1, RAB5C, H2AX, ULK1, SENP3, POLDIP2, TIMCC, POLR2K, SHMT1, BIRC6, TIMM13, EIF3C, RAB6A, VWF,
ZNF706, UBC, DCTN6, TAF11, VPS52, RPP21, NDUFC1, DAG1, APLP2, DCTN3, BMS1, ARL3, SCAMP3, MRPS21, NONO, ENTR1, MRPL28, SNRPA1, IVD, SNAPC2, ZC3H14, PSMA6, RRN3, MRPL58, FCF1,
MRPL52, COQ3, GOLGA5, MED23, SELENOF, LBR, NIP7, HIGD1A, VPS72, UTP20, FOXP2, SLC22A4, TIMM17A, TUBA4A, NTAN1, PDE6B, USP25, MRPL16, YIPF1, ANG, HINT1, PHB1, GATA4, RPUSD4, PSMA1,
POLR2D, RPS25, EMC10, NDUFV3, IGBP1, RET, RNPEP, GNA11, NKIRAS1, NIT2, RPL10A, FAM50A, MRPL13, NRDC, ACTL6A, ZNFX1, SNX6, BLOC1S1, SLC33A1, UBE2O, ACYP2, MAK16, SLC25A44, TMEM121B, NDUFA3,
RPS7, RAB5IF, SLCO3A1, USP6NL, DDX19A, TBC1D10A, SNX14, SEC61B, B3GALT6, REEP6, H1-0, CTSC, PLRG1, LIG3, FICD, PPP1R2, ALG5, MRPL55, IPO11, RCL1, LTBR, RPS4Y1, MARCHF5, ABHD16A, COA3,
DYRK1A, SWAP70, PTTG1, ZNF277, POLR2E, FAF1, GTPBP1, CCDC12, GBA1, DHX16, SNAP47, TIMM17B, TOMM34, ZNF106, XRCC6, LTA4H, APC2, ANKZF1, SLC12A4, ITLN1, INTS3, RNF166, MGST1, SEC22B, POLR3D,
EIF2B5, FDPS, STRAP, RPL7, VDAC2, ANKRD40, VPS16, EFTUD2, PXN, SDHAF1, NDUFA8, NDUFA7, AK3, NPEPPS, DCAF11, SEC24B, SNAPIN, SPATA6, POLR2F, ANXA6, TMEM131, CNNM2, GOLGA3, OLFM2, GNPAT
